Organism: Homo sapiens
Source: miEAA, miRWalk Pathways mature

microRNAs (126):
hsa-miR-484, hsa-miR-15b-5p, hsa-miR-200b-3p, hsa-miR-497-5p, hsa-miR-331-3p, hsa-miR-1229-3p, hsa-miR-652-3p, hsa-miR-203a-3p, hsa-let-7a-5p, hsa-miR-186-5p, hsa-miR-29c-3p, hsa-miR-1296-5p, hsa-miR-302d-3p, hsa-miR-21-5p, hsa-miR-200c-3p, hsa-miR-483-5p, hsa-miR-181c-5p, hsa-let-7c-5p, hsa-miR-1260b, hsa-miR-23b-3p, hsa-miR-218-5p, hsa-miR-197-3p, hsa-miR-92a-3p, hsa-miR-296-5p, hsa-let-7g-5p,
hsa-miR-185-5p, hsa-miR-222-3p, hsa-miR-92b-3p, hsa-miR-136-5p, hsa-miR-34a-5p, hsa-miR-101-3p, hsa-miR-877-3p, hsa-miR-489-3p, hsa-miR-130b-5p, hsa-miR-26b-5p, hsa-miR-200a-3p, hsa-miR-744-5p, hsa-miR-26a-5p, hsa-miR-29b-3p, hsa-miR-125b-5p, hsa-miR-766-3p, hsa-miR-181a-5p, hsa-miR-630, hsa-miR-30c-5p, hsa-miR-153-3p, hsa-miR-24-2-5p, hsa-miR-196b-5p, hsa-miR-375-3p, hsa-miR-376a-3p, hsa-miR-320a-3p,
hsa-miR-324-3p, hsa-miR-193b-3p, hsa-miR-769-5p, hsa-miR-302c-3p, hsa-miR-155-5p, hsa-miR-148a-3p, hsa-miR-34b-3p, hsa-miR-20a-5p, hsa-miR-451a, hsa-miR-615-3p, hsa-miR-449c-5p, hsa-miR-215-5p, hsa-miR-182-5p, hsa-let-7e-5p, hsa-miR-23a-3p, hsa-miR-206, hsa-miR-423-5p, hsa-miR-106b-5p, hsa-miR-449a, hsa-miR-192-5p, hsa-miR-16-5p, hsa-miR-302a-3p, hsa-miR-199a-3p, hsa-miR-337-3p, hsa-miR-146a-5p,
hsa-miR-145-5p, hsa-miR-30a-5p, hsa-miR-378a-3p, hsa-miR-424-5p, hsa-miR-301a-3p, hsa-miR-9-5p, hsa-miR-7-5p, hsa-miR-34b-5p, hsa-miR-99a-5p, hsa-miR-204-5p, hsa-miR-93-3p, hsa-miR-17-5p, hsa-miR-128-3p, hsa-miR-98-5p, hsa-miR-1-3p, hsa-miR-135a-5p, hsa-miR-30b-5p, hsa-miR-96-5p, hsa-miR-103a-3p, hsa-miR-99b-3p, hsa-miR-19b-3p, hsa-miR-93-5p, hsa-miR-877-5p, hsa-let-7b-5p, hsa-miR-221-3p,
hsa-miR-15a-5p, hsa-miR-183-5p, hsa-miR-34c-5p, hsa-miR-335-5p, hsa-miR-124-3p, hsa-miR-365a-3p, hsa-miR-181b-5p, hsa-miR-429, hsa-miR-28-5p, hsa-miR-24-3p, hsa-miR-149-3p, hsa-miR-20b-5p, hsa-miR-196a-5p, hsa-miR-181d-5p, hsa-let-7f-5p, hsa-miR-143-3p, hsa-miR-29a-3p, hsa-miR-195-5p, hsa-let-7d-5p, hsa-miR-182-3p, hsa-miR-141-3p, hsa-miR-302b-3p, hsa-miR-423-3p, hsa-let-7c, hsa-miR-320b,
hsa-miR-342-3p

microRNA set: WP49 IL 2 Signaling pathway
